# dendritic growth cone

Organism: Mus musculus
Source: Gene Ontology annotations
Aspect: cellular component
Evidence codes: IBA biological aspect of ancestor; IDA direct assay; IEA electronic annotation; ISO sequence orthology

The migrating motile tip of a growing nerve cell dendrite.

Genes annotated directly (7):
- Cobl (cordon-bleu WH2 repeat): is active in, IBA | located in, IDA PMID:17956734
- Hsp90aa1 (heat shock protein 90, alpha (cytosolic), class A member 1): located in, IDA (part of hippocampal neuron; existence overlaps neuron projection development; existence overlaps establishment of cell polarity) PMID:24286867; IEA
- Hsp90ab1 (heat shock protein 90 alpha (cytosolic), class B member 1): located in, IDA (part of hippocampal neuron; existence overlaps neuron projection development; existence overlaps establishment of cell polarity) PMID:24286867; IEA
- Mapk8ip1 (mitogen-activated protein kinase 8 interacting protein 1): located in, IEA; ISO PMID:10712642
- Ptch1 (patched 1): located in, ISO; IEA
- Rtn4 (reticulon 4): located in, IDA PMID:26718118
- Taok2 (TAO kinase 2): located in, IDA (part of cerebral cortex neuron; existence overlaps dendrite extension) PMID:22683681

Genes annotated directly: located in, ISO (6):
Cdkl5 Cyfip1 L1cam Map2 Smo Src

Identifier: GO:0044294
Synonyms: dendrite growth cone
Parent terms: is a growth cone; is a dendrite terminus
